Organism: Saccharomyces cerevisiae
Source: YeastEnrichr library GO Biological Process 2018
Set type: genes annotated to a Gene Ontology biological process

Genes (14):
- TOM7 (Tom7p)
- MDM10 (Mdm10p)
- TOM5 (Tom5p)
- SAM37 (SAM complex subunit SAM37)
- MIM1 (Mim1p)
- SAM35 (SAM complex subunit SAM35)
- TOM22 (Tom22p)
- MIM2 (Mim2p)
- MDM12 (ERMES complex subunit MDM12)
- DJP1 (Djp1p)
- SAM50 (SAM complex subunit SAM50)
- MMM1 (ERMES complex subunit MMM1)
- TOM20 (TOM complex receptor protein TOM20)
- TOM6 (Tom6p)

Gene list: outer mitochondrial membrane organization (GO:0007008)
